X-linked reticulate pigmentary disorder
Homo sapiens, Orphanet rare diseases and associated genes

X-linked reticulate pigmentary disorder is an extremely rare skin disease described in only four families to date and characterized in males by diffuse reticulate brown hyperpigmented skin lesions developing in early childhood and a variety of systemic manifestations (recurrent pneumonia, corneal opacification, gastrointestinal inflammation, urethral stricture, failure to thrive, hypohidrosis, digital clubbing, and unruly hair and flared eyebrows), while in females, there is only cutaneous involvement with the development in early childhood of localized brown hyperpigmented skin lesions following the lines of Blaschko. This disease was first considered as a cutaneous amyloidosis, but amyloid deposits are an inconstant feature.

Identifier: ORPHA:85453
Parent terms: is a Rare skin disease with inflammatory bowel disease; is a Genetic hyperpigmentation of the skin; is a Syndromic corneal dystrophy; is a Autoinflammatory syndrome with immune deficiency; is a Type 1 interferonopathy; is a Hyperpigmentation of the skin; is a Type 1 interferonopathy of childhood

Associated genes (1):
- POLA1 (DNA polymerase alpha 1, catalytic subunit): disease-causing germline mutation(s) (loss of function), PMID:27019227
